# positive regulation of mitotic actomyosin contractile ring assembly

Organism: Schizosaccharomyces pombe
Source: Gene Ontology annotations
Aspect: biological process
Evidence codes: EXP inferred from experiment; IMP mutant phenotype

Any process that activates or increases the frequency, rate or extent of mitotic actomyosin contractile ring assembly.

Genes annotated directly (3):
- clp1 (Cdc14 family protein phosphatase Clp1): involved in, EXP PMID:29343550
- plo1 (Polo kinase Plo1): involved in, EXP PMID:21376600
- sid2 (serine/threonine protein kinase (NDR family) Sid2): involved in, IMP PMID:24115772

Identifier: GO:1903501
Synonyms: positive regulation of actomyosin contractile ring assembly involved in cytokinesis after mitosis; positive regulation of contractile ring assembly involved in mitotic cytokinesis; positive regulation of cytokinesis, actomyosin contractile ring assembly involved in mitotic cytokinesis; positive regulation of mitotic cytokinesis, actomyosin contractile ring assembly; up regulation of actomyosin contractile ring assembly involved in cytokinesis after mitosis; up regulation of contractile ring assembly involved in mitotic cytokinesis
Parent terms: is a positive regulation of mitotic cytokinetic process; is a regulation of mitotic actomyosin contractile ring assembly; is a positive regulation of cytokinesis, actomyosin contractile ring assembly
Regulates: positively regulates mitotic actomyosin contractile ring assembly
